# prostatitis

Organism: Rattus norvegicus
Source: Rat Genome Database disease ontology annotations
Evidence codes: IEP expression pattern; ISO sequence orthology

Infiltration of inflammatory cells into the parenchyma of PROSTATE. The subtypes are classified by their varied laboratory analysis, clinical presentation and response to treatment.

Genes annotated directly (12):
- Cxcl6 (C-X-C motif chemokine ligand 6): IEP PMID:21254154
- Bambi (BMP and activin membrane-bound inhibitor): ISO PMID:27243216
- Il1rn (interleukin 1 receptor antagonist): ISO PMID:21681776
- Ccl11 (C-C motif chemokine ligand 11): IEP PMID:10861753
- Ptgs2 (prostaglandin-endoperoxide synthase 2): IEP PMID:18554636
- Cxcl1 (C-X-C motif chemokine ligand 1): treatment, IEP PMID:21254154
- Cyp19a1 (cytochrome P450, family 19, subfamily a, polypeptide 1): ISO PMID:19700748
- Il10 (interleukin 10): IEP PMID:19213347; ISO from CTD PMID:12050565
- Dnmt3a (DNA methyltransferase 3 alpha): IEP PMID:20056826
- Smad4 (SMAD family member 4): IEP PMID:20608350
- Nqo1 (NAD(P)H quinone dehydrogenase 1): treatment, IEP PMID:28844677
- Dnmt3b (DNA methyltransferase 3 beta): IEP PMID:20056826

Identifier: DOID:14654
Synonyms: acute bacterial prostatitis; Asymptomatic Inflammatory Prostatitis; Chronic Bacterial Prostatitis; chronic prostatitis with chronic pelvic pain syndrome
Parent terms: is a prostate disease
